Organism: Homo sapiens
Source: DoRothEA, low-confidence levels D and E
Confidence scale: A (highest, curated) to E (lowest, predicted from motifs or co-expression)

Confidence E, positive mode of regulation (347):
ACR, ACYP1, AHSA1, AMN1, ANKRD13C-DT, ANKRD46, APBA3, APLF, ARHGEF33, ARL10, ARL6, ARMCX2, ATG4C, ATP2C1, ATPSCKMT, AUP1, BAG2, BAG4, BANF1, BANP, BBS10, BBS9, BECN1, BET1, BIRC2,
BLOC1S5, BSCL2, BTN3A2, BTN3A3, C16orf46, C17orf67, C1orf50, C2orf42, C9orf40, C9orf85, CACYBP, CARD16, CARNMT1, CASP1, CASP9, CBX1, CCDC7, CCDC71, CCDC90B, CCNA2, CCT6B, CDC26, CDK10, CEP135, CEP19,
CETN3, CFDP1, CGAS, CGGBP1, CHEK2, CHORDC1, CHRM4, CIBAR1, CIRBP, CISD2, CLDN12, CMTM1, CNEP1R1, COMMD10, CPOX, CRELD1, CREM, CRIPT, CRLF3, CSTF3, CTNNBIP1, CWC15, CYP39A1, DAAM2, DDB1,
DDX19B, DHDDS, DHX34, DIPK2A, DNA2, DNAJA1, DNAJA4, DNAJC9, DNASE1, DNASE1L2, DOC2A, DPAGT1, DPY30, DUSP19, E2F5, EPRS1, ERGIC2, EXD2, EXOSC3, FAM149B1, FAM167B, FAM227A, FANCE, FASTKD1, FBXO4,
FBXO48, FBXO5, FKBP3, FKBP4, FKBP5, FLRT1, FNTA, FXR1, GCNA, GDAP2, GEMIN6, GGCX, GIN1, GKAP1, GLIPR1L2, GLRX2, GNPAT, GPBP1, GREB1L, GRIN2C, GRM2, GTF2E2, H2AC6, H2BC18, H2BC21,
H2BC5, H3C10, HDIP1, HERC4, HIBCH, HIKESHI, HNRNPUL1, HP1BP3, HRCT1, HSBP1, HSP90AB1, HSPA1A, HSPA1B, HSPA1L, HSPD1, HSPE1, HSPH1, HTRA2, IFIH1, IFT46, IGIP, INTS7, INTS8, IRF2, JRKL,
KAT2A, KATNBL1, KCTD6, KLRG1, KPTN, KRABD4, KRT10-AS1, LIG4, LMAN2L, LRIF1, LRRC37A2, LSM7, LSMEM1, LYRM7, LYSMD2, MAMDC4, MAP3K7CL, MARCKS, MBOAT7, MCMDC2, MED31, METTL4, METTL6, MEX3A, MEX3B,
MIMS1, MITD1, MORC3, MPLKIP, MRPL18, MRPL46, MRPL48, MRPS31, MRPS5, MRPS6, MT-ND6, MTIF3, MYPOP, NAGLU, NAPA, NAPEPLD, NARS2, NBPF1, NKRF, NPC1L1, NUDT16, NUDT3, NUDT9, OMA1, OSGEPL1,
OXA1L, P4HA1, PACC1, PAPOLA, PARP16, PCID2, PCMTD2, PCSK7, PDCD7, PEDS1, PEX16, PEX6, PHF14, PHF6, PIGF, PLAU, PLD6, PLEKHA8, PLPBP, POLB, PPID, PPP2R5B, PPP4R2, PREPL, PRKAB1,
PTCD2, PTGES3, PTGR3, PURA, PUS10, PYGO2, QRICH2, RAD52, RAD54B, RAD54L2, RALA, RARG, RBM12B, RBM14, RBM3, RBM4, RBM4B, RCCD1, RCHY1, RFC4, RFK, RGS17, RPE, RPS6KB1, RSPH4A,
SDHAF3, SEMA4F, SIAH2, SIRT4, SLC23A3, SLC35E2B, SLC44A3, SLC5A3, SLFN11, SMARCAL1, SMIM13, SMIM30, SNAPC1, SNAPC3, SNRNP48, SNUPN, SORT1, SPIN2B, SRRM5, SRSF1, STAU2, STIP1, STPG1, STX16, STYXL1,
SUGT1, SUPT20H, SUPT6H, SUV39H1, TAF1A, TAF7, TBC1D24, TBCK, TBPL1, TCAIM, TCP10L, TEFM, TFB1M, TFCP2L1, THAP1, THAP9, THNSL1, TLR5, TMEM170A, TMEM216, TMEM218, TMEM68, TMEM81, TMEM86A, TP53BP1,
TRA2A, TRAF2, TRAPPC5, TRIM5, TRIM68, TRIM69, TRMT10A, TRMT1L, TSACC, TSLP, TTC5, TUBD1, UBE2B, UBQLN4, UPF3B, UTP6, WNT16, XPO1, YJEFN3, ZBED11, ZBED8, ZBED8L, ZBTB12, ZC3HAV1, ZCCHC9,
ZFHX2, ZFYVE19, ZGLP1, ZNF24, ZNF248, ZNF286A, ZNF320, ZNF485, ZNF607, ZNF616, ZNF629, ZNF630, ZNF638, ZNF692, ZNF74, ZNF774, ZNF775, ZNF780B, ZNF781, ZNF879, ZSCAN26, ZZEF1

Transcription factor: THAP2 (THAP domain containing 2)
